Disease: Congenital limbs-face contractures-hypotonia-developmental delay syndrome
Species: Homo sapiens
Database: Orphanet rare diseases and associated genes
Description: A rare multiple congenital anomalies/dysmorphic syndrome with intellectual disability characterized by severe congenital contractures of the limbs and face, hypotonia, neonatal respiratory distress, and global developmental delay. Dysmorphic facial features include downslanting palpebral fissures, broad nasal bridge, large nares, long philtrum, and deep nasolabial folds, among others. Limb deformities (camptodactyly, clubfoot), short neck, scoliosis, as well as seizures have also been reported. Brain MRI may show cerebral and cerebellar atrophy in some cases.
Identifier: ORPHA:562528
Parent terms: is a Multiple congenital anomalies/dysmorphic syndrome-intellectual disability; is a Distal arthrogryposis; is a Neurological muscular channelopathy due to a genetic sodium channel defect; is a Genetic multiple congenital anomalies/dysmorphic syndrome-intellectual disability

Associated genes (1):
- NALCN (sodium leak channel, non-selective): disease-causing germline mutation(s), PMID:31410997
